# maple syrup urine disease type IB

Organism: Homo sapiens
Source: Alliance of Genome Resources disease annotations
Evidence codes: IAGP association of genotype and phenotype; IEA electronic annotation

A maple syrup urine disease that is characterized by mental and physical retardation, feeding problems, and a maple syrup odor to the urine and that has material basis in homozygous or compound heterozygous mutation in the BCKDHB gene, which encodes a subunit of the branched-chain alpha-keto acid dehydrogenase complex (BCKDC), on chromosome 6q14.

Associated genes (1):
- BCKDHB (branched chain keto acid dehydrogenase E1 subunit beta): implicated via orthology, IEA based on Bckdhb (Mmu) | implicated, IAGP

Identifier: DOID:0061206
Synonyms: BCKDHB-related condition; BCKDHB-RELATED DISORDERS; MAPLE SYRUP URINE DISEASE, CLASSIC, TYPE IB; maple syrup urine disease, type 1B; MSUD1B
Parent terms: is a autosomal recessive disease; is a maple syrup urine disease
